Compounds and their targets, Probes & Drugs
Organism: Homo sapiens

Isorhapontigenin: TTR (biochemical pActivity 5.92)
SMI-4a: TTR (biochemical pActivity 6.09); PIM1 (biochemical pActivity 7.62); PIM2 (biochemical pActivity 7.0)
PD144531: TTR (biochemical pActivity 6.44); DEOA (biochemical pActivity 4.17)
PD144530: TTR (biochemical pActivity 6.44); HTT (biochemical pActivity 5.1); GAA (biochemical pActivity 6.75)
PD144533: TTR (biochemical pActivity 6.47)
PD144532: TTR (biochemical pActivity 6.54)
PD144535: TTR (biochemical pActivity 6.58)
IOXYNIL: TTR (biochemical pActivity 6.68); ALB (biochemical pActivity 6.03)
PD144540: TTR (biochemical pActivity 7.07)
PD005765: TTR (biochemical pActivity 7.14)
PD144539: TTR (biochemical pActivity 7.16)
PD144538: TTR (biochemical pActivity 7.7)
PD144536: TTR (biochemical pActivity 8.01)
PD137574: TTR (covalent; biochemical pActivity 6.0)
PD137577: TTR (covalent; biochemical pActivity 6.1)
PD137575: TTR (covalent; biochemical pActivity 6.33)
PD137578: TTR (covalent; biochemical pActivity 6.33)
PD137573: TTR (covalent; biochemical pActivity 6.35)
PD137576: TTR (covalent; biochemical pActivity 6.36)
PD218321: TUBA1A (biochemical pActivity 5.0)
Tubulin inhibitor 32: TUBA1A (biochemical pActivity 5.08)
ON-24160: TUBA1A (biochemical pActivity 5.43)
Antiproliferative agent-14: TUBA1A (biochemical pActivity 5.47)
PD218139: TUBA1A (biochemical pActivity 5.6)
PD183153: TUBA1A (biochemical pActivity 5.72); TUBB2B (biochemical pActivity 5.72)
PD179832: TUBA1A (biochemical pActivity 5.82); TUBB2B (biochemical pActivity 5.82)
AXL 1717: TUBA1A (biochemical pActivity 5.85); LEF (biochemical pActivity 7.2)
KPU-300: TUBA1A (biochemical pActivity 5.9)
COMBRETASTATIN A-1: TUBA1A (biochemical pActivity 5.96)
SDZ-LAP 977: TUBA1A (biochemical pActivity 6.0)
PD218442: TUBA1A (biochemical pActivity 6.12)
Tubulin inhibitor 8: TUBA1A (biochemical pActivity 6.14)
NSC-679036: TUBA1A (biochemical pActivity 6.14); TUBB2B (biochemical pActivity 6.14)
vincristine: TUBA1A (biochemical pActivity 6.17); NR0B1 (cellular pActivity 6.41)
COMBRETASTATIN ANALOG 2: TUBA1A (biochemical pActivity 6.26); TUBB2B (biochemical pActivity 6.26)
PD071684: TUBA1A (biochemical pActivity 6.32)
vinblastine: TUBA1A (biochemical pActivity 6.7)
COMBRETASTATIN A-4: TUBB1 (biochemical pActivity 4.39)
BPR-0L075: TUBB1 (biochemical pActivity 5.66)
TALTOBULIN: TUBB1 (biochemical pActivity 6.58)
